# retina vasculature morphogenesis in camera-type eye

Organism: Mus musculus
Source: Gene Ontology annotations
Aspect: biological process
Evidence codes: IBA biological aspect of ancestor; IEA electronic annotation; IGI genetic interaction; IMP mutant phenotype; ISO sequence orthology

The process in which the vasculature of the retina is generated and organized.

Genes annotated directly (8):
- Arhgef15 (Rho guanine nucleotide exchange factor 15): acts upstream of or within, IMP PMID:22535667
- Clic4 (chloride intracellular channel 4): acts upstream of or within, IMP PMID:19197003
- Fzd4 (frizzled class receptor 4): acts upstream of or within, IGI with Ndp PMID:19837032; IGI with Lrp5 PMID:19837032; IMP PMID:19837032 | involved in, IBA; IEA; ISO
- Lrp5 (low density lipoprotein receptor-related protein 5): acts upstream of or within, IMP PMID:11956231; IMP PMID:18263894; IGI with Ndp PMID:19837032; IGI with Fzd4 PMID:19837032 | involved in, ISO; IEA
- Ndp (Norrie disease (pseudoglioma) (human)): acts upstream of or within, IMP PMID:18978344; IGI with Fzd4 PMID:19837032; IGI with Lrp5 PMID:19837032
- Nrp1 (neuropilin 1): involved in, IMP PMID:24401374
- Rhoj (ras homolog family member J): acts upstream of or within, IMP PMID:22535667
- Slc4a7 (solute carrier family 4, sodium bicarbonate cotransporter, member 7): acts upstream of or within, IMP PMID:12808454

Further genes annotated to more specific terms (3):
- Col4a1 (collagen, type IV, alpha 1)
- Cyp1b1 (cytochrome P450, family 1, subfamily b, polypeptide 1)
- Lama1 (laminin, alpha 1)

Identifier: GO:0061299
Synonyms: retinal vasculature morphogenesis
Parent terms: is a anatomical structure morphogenesis; part of retina vasculature development in camera-type eye
Child terms with annotated genes: retinal blood vessel morphogenesis (6)
